Organism: Homo sapiens
Source: miEAA, NPInter mature

microRNAs (1):
hsa-miR-106a-3p

microRNA set: RP11-876N24.5
